Set: Lipopolysaccharide receptor complex
Species: Homo sapiens
Database: Enrichr library Jensen COMPARTMENTS
Set type: proteins located in a subcellular compartment
Resource: http://compartments.jensenlab.org/

Genes (57):
CASP5, CCL2, CD14, CD33, CD55, CD9, CEACAM8, CR1, CXCL10, CXCL8, CYP3A7, DUSP12, FCAR, FCGR1A, FCGR2B, FCGR3A, FCGR3B, FOXA3, GMFB, HDAC7, IFNB1, IL10, IL1B, IL1R1, IL33R,
IL3RA, IL6, IRAK1, IRAK2, IRAK4, IRF1, IRF3, ITGAM, ITGB2, LBP, LIPA, LY96, MIF, MYD88, NCAM1, NFKBIA, NFKBIZ, PCDH8, PNOC, PROX1, PTAFR, PTGS2, SLC19A1, SNRPD2, TIRAP,
TLR2, TLR3, TLR4, TNF, TNFRSF1A, TRAF6, TREM1
